# autophagy: decreased

Organism: Nakaseomyces glabratus CBS 138
Source: Candida Genome Database phenotype annotations

The delivery and degradation of autophagy markers to the vacuole via the autophagic pathway.

Genes whose perturbation gives this phenotype (1):
- ATG1 (serine/threonine protein kinase ATG1): null, haploid, classical genetics, under oxidative stress or nitrogen starvation PMID:30761093
